microRNA set: protein K29-linked deubiquitination (GO:0035523)
Species: Mus musculus
Database: miEAA, GO Annotations indirect mature

microRNAs (6):
- mmu-miR-136-5p
- mmu-miR-181a-5p
- mmu-miR-23a-3p
- mmu-miR-29b-3p
- mmu-miR-466q
- mmu-miR-873a-5p
